GO term: axial cellular bud site selection
Species: Candida tropicalis MYA-3404
Database: Gene Ontology annotations
Description: The process of defining the next site of bud emergence adjacent to the last site of bud emergence on a budding cell.
Identifier: GO:0007120
Synonyms: axial bud site selection
Parent terms: is a cellular bud site selection; is a cell budding
Aspect: biological process
Evidence codes: IEA electronic annotation

Genes annotated directly (1):
- INT1 (Int1p): acts upstream of or within, IEA
